GO0022617 extracellular matrix disassembly
Rattus norvegicus, miEAA, miRWalk GO mature

microRNAs (1):
- rno-miR-124-3p
